# Fc-epsilon receptor I complex

Organism: Gallus gallus
Source: Gene Ontology annotations
Aspect: cellular component
Evidence codes: IEA electronic annotation

A protein complex composed of an Fc-epsilon RI alpha chain and an Fc-epsilon RI gamma chain dimer with or without an Fc-episilon RI beta chain and additional signaling components. The complex functions primarily as an activating receptor for IgE.

Genes annotated directly (1):
- FCER1G (Fc fragment of IgE receptor Ig): part of, IEA

Identifier: GO:0032998
Synonyms: FceRI complex
Parent terms: is a Fc receptor complex
